immunoglobulin alpha deficiency
Xenopus tropicalis, Alliance of Genome Resources disease annotations

A B cell deficiency that is an autosomal recessive disorder that has material basis in mutation in the IgA (CD79 alpha) antigen receptor.

Identifier: DOID:0060025
Synonyms: gamma-A-globulin deficiency; IgA deficiencies; IgA deficiency
Parent terms: is a autosomal recessive disease; is a dysgammaglobulinemia; is a B cell deficiency
Evidence codes: IEA electronic annotation

Associated genes (3):
- ctla4 (cytotoxic T-lymphocyte associated protein 4): implicated via orthology, IEA based on CTLA4 (Hsa)
- icos (inducible T-cell costimulator): implicated via orthology, IEA based on ICOS (Hsa)
- mhc2-dab (major histocompatibility complex, class II, DA beta): implicated via orthology, IEA based on HLA-DQB1 (Hsa)
